# migraine with aura

Organism: Drosophila melanogaster
Source: Alliance of Genome Resources disease annotations
Evidence codes: IEA electronic annotation

A migraine characterized by migraine headache which is preceded or accompanied by a transient focal neurological phenomenon.

Associated genes (6):
- Atpalpha (Na pump alpha subunit): implicated via orthology, IEA based on ATP1A2 (Hsa)
- cac (cacophony): implicated via orthology, IEA based on CACNA1A (Hsa)
- CG7560 (uncharacterized protein): implicated via orthology, IEA based on MTHFR (Hsa)
- Dop2R (Dopamine 2-like receptor): implicated via orthology, IEA based on DRD2 (Hsa)
- nan (nanchung): implicated via orthology, IEA based on TRPV3 (Hsa)
- Tbh (Tyramine beta hydroxylase): implicated via orthology, IEA based on DBH (Hsa)

Further genes annotated to more specific terms (1):
para

Identifier: DOID:10024
Synonyms: acute onset aura migraine; basilar artery migraine; basilar migraine; basilar migraines; basilar type migraine; Classical Migraine
Parent terms: is a migraine
Child terms with annotated genes: familial hemiplegic migraine (3)
